microRNA set: pro-T cell differentiation (GO:0002572)
Species: Homo sapiens
Database: miEAA, GO Annotations indirect mature

microRNAs (15):
- hsa-miR-155-5p
- hsa-miR-296-3p
- hsa-miR-34a-5p
- hsa-miR-7113-3p
- hsa-miR-6749-3p
- hsa-miR-569
- hsa-miR-5587-3p
- hsa-miR-4669
- hsa-miR-3657
- hsa-miR-6090
- hsa-miR-1247-3p
- hsa-miR-424-5p
- hsa-miR-339-5p
- hsa-miR-6845-3p
- hsa-miR-9-5p
